# Meristem

Organism: Homo sapiens
Source: Enrichr library Jensen TISSUES
Set type: genes or proteins expressed in a tissue or cell type
Resource: http://tissues.jensenlab.org/

Genes (48):
ABI3, ATN1, AXIN2, COPRS, DNAJC2, DNAJC22, GATB, GPSM2, GUSB, H1-8, H4C1, H4C11, H4C12, H4C13, H4C14, H4C15, H4C16, H4C2, H4C3, H4C4, H4C5, H4C6, H4C8, H4C9, HBS1L,
HMGA2, IGSF9, KHDRBS2, KTI12, LBX1, NAA15, NOA1, NR2F6, NUDC, PARP3, PCNA, PRADC1, PSMD3, PTGDR, RDM1, RMRP, SPRN, TCF20, TERF1, TNFRSF10B, TRIT1, TRPC4AP, ZNF346
